Organism: Caenorhabditis elegans
Source: Alliance of Genome Resources curated wild-type expression

Genes expressed here (3):
- cho-1 (High-affinity choline transporter 1): (Nematoda Life Stage, in situ reporter) PMID:26705699
- lin-29 (C2H2-type domain-containing protein;Zinc finger transcription factor lin-29): (Nematoda Life Stage, immunohistochemistry) PMID:9986728
- unc-17 (Vesicular acetylcholine transporter unc-17): (Nematoda Life Stage, in situ reporter) PMID:26705699

Structure: CA9
Male specific cells in ventral cord, neuron-like but lack synapses.
Identifier: WBbt:0006854
Parent terms: is a CA neuron
